Organism: Homo sapiens
Source: Harmonizome dataset Tabula Sapiens Gene-Cell Associations
Set type: cell type
Association: gene-cell type associations by differential expression of gene across cell types
Measurement: gene expression by RNA-seq

Genes (100):
- PRPS2 (phosphoribosyl pyrophosphate synthetase 2)
- TPM1 (tropomyosin 1)
- HACD1 (3-hydroxyacyl-CoA dehydratase 1)
- FXYD2 (FXYD domain containing ion transport regulator 2)
- AGMAT (agmatinase (putative))
- CSTB (cystatin B)
- GHRL (ghrelin and obestatin prepropeptide)
- APOA1 (apolipoprotein A1)
- BAMBI (BMP and activin membrane bound inhibitor)
- PKIA (cAMP-dependent protein kinase inhibitor alpha)
- SLC25A4 (solute carrier family 25 member 4)
- CNFN (cornifelin)
- LAPTM4B (lysosomal protein transmembrane 4 beta)
- ACP5 (acid phosphatase 5, tartrate resistant)
- AKR1B1 (aldo-keto reductase family 1 member B)
- PFKP (phosphofructokinase, platelet)
- EMC10 (ER membrane protein complex subunit 10)
- CLIC3 (CLIC family member 3)
- LPCAT1 (lysophosphatidylcholine acyltransferase 1)
- S100P (S100 calcium binding protein P)
- CRYL1 (crystallin lambda 1)
- GCHFR (GTP cyclohydrolase I feedback regulator)
- PPP1R12B (protein phosphatase 1 regulatory subunit 12B)
- FDX1 (ferredoxin 1)
- AK5 (adenylate kinase 5)
- HOPX (HOP homeobox)
- SOX12 (SRY-box transcription factor 12)
- MDH1 (malate dehydrogenase 1)
- ADAM12 (ADAM metallopeptidase domain 12)
- SC5D (sterol-C5-desaturase)
- FCN1 (ficolin 1)
- LYPD3 (LY6/PLAUR domain containing 3)
- TET1 (tet methylcytosine dioxygenase 1)
- TREM1 (triggering receptor expressed on myeloid cells 1)
- PDLIM5 (PDZ and LIM domain 5)
- FUT7 (fucosyltransferase 7)
- BDH2 (3-hydroxybutyrate dehydrogenase 2)
- QPRT (quinolinate phosphoribosyltransferase)
- STAC2 (SH3 and cysteine rich domain 2)
- DECR2 (2,4-dienoyl-CoA reductase 2)
- FASN (fatty acid synthase)
- TESC (tescalcin)
- FTL (ferritin light chain)
- ACTA2 (actin alpha 2, smooth muscle)
- S100A9 (S100 calcium binding protein A9)
- SUCLG1 (succinate-CoA ligase GDP/ADP-forming subunit alpha)
- SLC16A1 (solute carrier family 16 member 1)
- LACTB2 (lactamase beta 2)
- AGFG2 (ArfGAP with FG repeats 2)
- TPMT (thiopurine S-methyltransferase)
- IFI6 (interferon alpha inducible protein 6)
- QDPR (quinoid dihydropteridine reductase)
- S100A8 (S100 calcium binding protein A8)
- BNIP3 (BCL2 interacting protein 3)
- DUSP4 (dual specificity phosphatase 4)
- SCGB3A1 (secretoglobin family 3A member 1)
- ELP5 (elongator acetyltransferase complex subunit 5)
- SERPINA1 (serpin family A member 1)
- TTC38 (tetratricopeptide repeat domain 38)
- GAMT (guanidinoacetate N-methyltransferase)
- SCD (stearoyl-CoA desaturase)
- ANXA4 (annexin A4)
- CHCHD10 (coiled-coil-helix-coiled-coil-helix domain containing 10)
- PPP1R16A (protein phosphatase 1 regulatory subunit 16A)
- PEPD (peptidase D)
- CFL2 (cofilin 2)
- ATP2A2 (ATPase sarcoplasmic/endoplasmic reticulum Ca2+ transporting 2)
- CISD1 (CDGSH iron sulfur domain 1)
- CTSH (cathepsin H)
- PERP (p53 apoptosis effector related to PMP22)
- OMG (oligodendrocyte myelin glycoprotein)
- ARMCX2 (armadillo repeat containing X-linked 2)
- PGM1 (phosphoglucomutase 1)
- PDLIM7 (PDZ and LIM domain 7)
- SLPI (secretory leukocyte peptidase inhibitor)
- ACO1 (aconitase 1)
- HIGD1A (HIG1 hypoxia inducible domain family member 1A)
- MSMO1 (methylsterol monooxygenase 1)
- FCGR3B (Fc gamma receptor IIIb)
- MBIP (MAP3K12 binding inhibitory protein 1)
- A2ML1 (alpha-2-macroglobulin like 1)
- SLC25A10 (solute carrier family 25 member 10)
- CCDC34 (coiled-coil domain containing 34)
- LDHB (lactate dehydrogenase B)
- PSCA (prostate stem cell antigen)
- CTSD (cathepsin D)
- ACADSB (acyl-CoA dehydrogenase short/branched chain)
- CLU (clusterin)
- MTFR1L (mitochondrial fission regulator 1 like)
- NME4 (NME/NM23 nucleoside diphosphate kinase 4)
- PHPT1 (phosphohistidine phosphatase 1)
- GRHPR (glyoxylate and hydroxypyruvate reductase)
- SLC30A2 (solute carrier family 30 member 2)
- ECHS1 (enoyl-CoA hydratase, short chain 1)
- SLC29A2 (solute carrier family 29 member 2)
- SPON2 (spondin 2)
- PRDX2 (peroxiredoxin 2)
- ARID3A (AT-rich interaction domain 3A)
- GNG5 (G protein subunit gamma 5)
- ACAA2 (acetyl-CoA acyltransferase 2)

Set: Trachea-double-positive, alpha-beta thymocyte
double-positive, alpha-beta thymocyte from trachea associated with CL_0000809 (Tabula Sapiens)
